Organism: Homo sapiens
Source: GTRD 20.06 (part 1 of 8)
Method: at least one ChIP-seq meta-cluster of the factor in the promoter, -1000 to +100 bp from the transcription start site

Bound genes (20813):
COQ6, BSDC1, ENSG00000225422, CHD9, MIR5093, SLC39A5, RPA3, UXT, MIR6081, COPS5, ENSG00000268995, C19orf12, ENSG00000271040, ENSG00000231210, AMDHD1, ENSG00000259675, SEMA5B, ENSG00000230290, PDE2A-AS1, ENSG00000269859, STK11IP, SI, PRKCZ-DT, RBP4, MAPRE3,
TEX38, AC008875.1, ABCA4, CBY1, TNS4, SMYD5, PRKAR1B, KHSRP, RELB, MSH6, CGB2, SNHG33, OTX1, GVQW3, MIR3178, GNAQ, PARVA, INTS6-AS1, ENSG00000216624, MAP3K1, FOSL1, ITGA7, SHQ1, ATG4D, PSMG1,
SLC38A11, DAB1, ENSG00000251301, METTL18, ENSG00000283263, RNU6-698P, CD1C, CCDC117, ENSG00000122043, AL450992.1, ENSG00000279742, KCNIP1, WARS2-AS1, FAM241A, HOMEZ, SMARCA4, CRY1, BTNL8, SSR1P2, RPGRIP1L, CFAP221, PRDM5, SPOCK1, LIX1, ENSG00000258633,
POTEF, ENSG00000239941, ZNF620, LOC124904631, XPO7, PNMA1, LRRFIP2, AC009511.2, ENSG00000241907, MAK, AK2, WDR82, ENSG00000223562, RPP40, AC078828.1, SAE1, IL12RB2, MIR6811, GC, SEC11A, MYOCD, PRDM15, COA8, ENSG00000225672, PAFAH1B2,
KDM7A-DT, SYNE1, SLN, HNRNPU, HDDC3, NDUFAF4, COMMD9, NFKBIA, ENSG00000228917, COA7, LINC01664, FUT5, ZBTB12, ADARB1, ENSG00000253227, MAML2, DPEP1, POGLUT1, CAPNS1P1, FAM167B, ENSG00000243491, SATB1, CTBP1-DT, PPARGC1A, LGALS9,
ZNF649, CCR5AS, SEMA4A, ATP7A, CDYL, POU6F2-AS1, GBA1LP, SETX, PICSAR, LINC01851, AL359232.1, LINC00957, RPS3AP26, PGR, BMP6, ENSG00000255517, LOC100422399, PRP4K, CTSS, BOD1, WDR37, ENSG00000233383, P2RX6, HABP2, PSD3,
ANKRD6, ZNF830, MAPKAPK5, GPLD1, SUPT20H, KATNA1, PRTG, UBAP1L, TXLNB, SNRPA1-DT, CNN2, SLC9A6, DHTKD1, RPL12P43, LAMP2, PACS1, TPRG1L, TIGD4, SETD6, HSBP1L1, RPS2P37, AC018358.1, RAB35-AS1, GIPC1, CALY,
AL161640.1, HINFP, CNBP, PEX39, CALB1, CREB3, PSIP1, TRIM45, SLC25A36, ENSG00000232624, ABCA5, POM121, MXD4, NREP, AC022916.4, DUSP2, TMEM35A, ENSG00000233482, SP110, AC044849.1, USP7-AS1, ENSG00000236053, TIMP4, ARHGEF3, ENSG00000253196,
LINC01275, LOC100422622, EN2-DT, C8orf58, RNU6-7, CDCA3, LINC00471, ASB16-AS1, ZNF213-AS1, ENSG00000274317, KIF15, ARSI, ENSG00000231584, SHLD2, ENSG00000250200, TMEM126A, ENSG00000233509, CEP70, TARS3, DAGLA, AC010654.1, LINC01607, SCFD2, RNF141, ENSG00000258404,
SF3B4, AC084781.1, LIPA, NMI, LINC01511, LOC101928008, AP001160.2, RNU6-581P, EFTUD2, PNRC2, SLC29A3, HYI-AS1, EHF, THAP9-AS1, FBXO46, UGCG, CNPY4, IFT80, LRP4-AS1, GLI4, ACAD8, YIF1B, TIMM8B, AC005696.1, LINC01124,
DCAF16, VSIG10L, AC073325.1, OCIAD1, AL353747.2, ENSG00000280229, KIAA1217, LOC124904613, ZNF823, HPDL, OGDHL, PCNA, ZNF217, ENSG00000215790, TAX1BP1-AS1, SNHG17, AC079384.1, DRC10, ATP6V1C2, SH3BP2, PEDS1-UBE2V1, UBE2L6, ENSG00000196741, AC074212.1, LINC02166,
ENSG00000279123, ALPK2-AS1, ZNF417, AC006504.7, VGLL3, ATG7, NDP-AS1, CLMN, ENSG00000246334, RAB24, INTS6, PXDC1, SLC25A45, AC005703.1, ENSG00000233070, MIR4300HG, DEDD, TBC1D22A, AC110716.2, PPP2R5C, APPL1, LINC01508, RIPK2, JARID2-AS1, PNISR,
HS3ST5, C15orf32, ARHGAP19-SLIT1, AC008763.1, RASA2, STEAP1, APIP, ABCA15P, RIPOR1, CORO2A, MOB3C, AC069185.1, SEPTIN2, DPCD, ENSG00000254780, ENSG00000206145, NKAPP1, ENSG00000280351, SENP2, RNU6-331P, ANKIB1, MAML3, ENSG00000247317, MEF2A, LYSMD1,
ZNF816, HLA-E, OSCP1, SNX33, BMP3, MED21, ENSG00000232352, AP001893.3, WDFY3-AS2, LRRC37A16P, OR51E2, ZYX, TMPPE, GRB2, BCL3, POU5F1, AL136376.1, AC051649.1, EDEM3, ENSG00000275646, RAP1A, LINC02846, CRY2, LDAH, ENSG00000251308,
QPRT, ENSG00000253428, ROSSALIND, APLP2, ENSG00000279507, TRAF3, ENSG00000279320, LINC00652, ETNK2, CSNK1G3, BRMS1, INTS10, TTC12, BTD, TSPAN1, CIMAP3, CYBC1, SHPRH, CHP1, AL358472.4, AC134772.1, ENSG00000259867, TTC7A, ZNF880, TSSK3,
AIF1, P2RY6, HNRNPM, PEMT, CPAP, MIR8089, ETFA, BAALC, MLLT3, GPR6, WSCD1, TTC36-AS1, BRD8, BICD1, RUSC1-AS1, NHP2, ENSG00000279061, SNORA24B, ENSG00000266227, SPRYD7, MRPL14, AKAP1, HYCC1, FGF13-AS1, NDE1,
AC004754.1, AL596247.1, KMT2E, ZSCAN2, CHSY3, KLF2, AC131235.3, MIR7153, ENSG00000255054, CIDECP1, ENSG00000230457, AHNAK2, TMEM132E, ZNHIT3, MYPOP, RELCH, SLC27A3, ENSG00000266933, SPA17, MATN1, PRIMPOL, FLJ30679, DOCK3, OS9, SSBP1,
NCOA7, ENSG00000232696, H4C16, TUBGCP6, MAPK3, DHCR24, MIR618, GGPS1, AL592166.1, FAM187A, ZNF818P, ENSG00000159239, ENSG00000279378, ENSG00000250634, NFYC, TRAPPC3, GNS, ENSG00000260662, RTL5, LOC107984948, RPL11P1, DNM1, PYGO2, MIR3939, RNF6,
DBF4B, H3P3, PRR15L, NPEPPS, VPS13B, ECI1, AC027088.1, ADAMTS17, ALKBH5, ENSG00000227773, FXYD2, TRMT61A, PREB, EID1, RORA, LOC101928295, GPT2, ENSG00000214646, VCPKMT, CXCR2, DDR1, MIR3677, ENSG00000229486, LYPD2, ZBTB11,
HS6ST3, LINC00941, GNLY, AC023137.1, KCNK12, TMEM230, HERC3, USP35, ZNF614, EPRS1, PIK3R2, LINC00620, EHD1, ENSG00000255595, MEX3C, TTYH2, B3GALNT1, LZTS3, TPM1, AC008060.4, RPS6KL1, CDK13, ENSG00000275161, RNF167, ENSG00000247324,
ENSG00000232406, RNU6-1177P, TRAPPC13, SMAD7, LOC643307, ENSG00000278993, TIGD7, AC093752.2, CHKA, CNR1, ADAMTSL5, ENSG00000272556, PIK3R5, ODAD1, ENSG00000282855, RPS6KB2, TECR, MEPCE, STK10, EPO, CTDSP1, Z99774.1, ZNF580, NEK6, ZNF121,
RNU6-841P, RNU6ATAC32P, ENSG00000280987, ADH5, HSPG2, MON1A, ENSG00000279525, HEMK1, ENSG00000229365, RAB6C-AS1, CYP3A5, LIM2, POLR1F, ENSG00000260657, SUV39H2, INTS8, MC1R, AC127496.4, ABCC1, DMTF1-AS1, ANKRA2, USP42, FGF19, BTBD19, AVPI1,
CAPN1, ENSG00000272192, EXOC5, TCFL5, RC3H1, HLA-DOA, ZNF567, ACADM, LOC124900414, PPM1N, OR2AT2P, SMARCD2, LINC01224, C17orf58, RNF38, EME2, ENSG00000255121, ENSG00000283563, TMEM255A, ENSG00000242337, CCDC92B, LRRC49, ENSG00000254483, SLC25A32, PPFIBP2,
AL161785.3, ULK3, STX16-NPEPL1, LOC101929566, CSNK1G2, TEX28, ZNF740, SELENOH, ENSG00000240524, PAX8, MAFF, HES4, RNA5SP347, P4HA3, EEF1A1, RNU6-821P, PRORP, UPP2, ENTPD7, NPY1R, SNX27, ENO3, NKAIN3, TAF9B, MIR483,
CD2BP2, ALK, UBQLN2, RNF125, LINC00574, AC242426.2, KIF23-AS1, ZNF771, EGR1, ENSG00000236519, RNF14, RSPH1, LINC01972, MIR320C1, ATP5ME, ENSG00000260678, ENSG00000229115, USH2A-AS2, SNAPC1, AREL1, AC131934.1, PNMA2, PRDX6, NPHP1, ADAM28,
SH3TC2-DT, ENSG00000225078, VPS25, COPZ2, PPM1F, RHBDL1, CCM2L, NOG, ENSG00000177418, SRPK1, PLA2G4B, ENSG00000253615, RPSAP31, FLVCR2, ASB9, ENSG00000258017, PCSK4, ENSG00000224505, PIGW, BRWD1, ENSG00000242242, SKAP2, ENSG00000186369, GLRX5, TUBA1B,
INPP5F, SLC35B2, TMEM123, LOC100507053, SMG7, CFL1, ENSG00000253536, MBP, METTL25B, LINC02518, ZNF460-AS1, ADCK5, REV3L, NLE1, ZSWIM7, NCAM2, PPIL2, ODAD2, RNU7-70P, TSEN15, AL121759.2, ENSG00000280671, SNAPC3, CPEB2, ENSA,
EDC4, CST3, HSPA14, LINC01128, C16orf89, LINC02052, PCGF6, RCOR2, AC084871.1, SMIM14-DT, TCHP, LCN15, INTS14, TMEM37, FBXW11, LINC02777, LINC01970, INSR, TCIRG1, CD34, FBXW5, AL450468.1, SLC30A6-DT, PIGA, LOC124903956,
RAB22A, FBXW4, YWHAH, MMP19, SMURF1, ZNG1F, ANKRD63, FBXO21, AC064805.1, ASAP2, UBE2F-SCLY, SNX20, CTH, LINC03235, ZNF268, ENSG00000223813, MALL, CEP41, CALML4, GJA1, NOC4L, AL731577.1, EPHA8, FGF12-AS2, ETV4,
NBR2, HSPE1-MOB4, TMA16, KAT14, MANSC4, CPLANE1, NNMT, PNPLA3, FOSL2, GBA3, AC025857.2, RASA4B, ATG14, SLCO4A1-AS1, AL008718.2, TRPM2, CALCB, TBC1D8B, COL7A1, ENSG00000227262, 7SK, AHDC1, ZNF84, FRMD4B, AC092634.4,
RAB19, LOC105371430, ZNF324, ENSG00000216307, AJM1, YPEL5, ENSG00000255182, SEPTIN7, ANP32B, ENSG00000260778, TMEM134, WRAP53, GUSBP2, CLN8, SULF2, MYCBP2, IFNL1, KLHL24, AC123912.1, DMRTA2, ENSG00000224647, LINC01366, ZNF321P, UBN2, SLC1A5,
PCDHGB1, CCDC157, SPTBN4, SKIC3, HIVEP2, CWH43, L2HGDH, MIR3659HG, PPT1, BCAN-AS2, SNORD10, GAR1, SYK, MEX3D, MIR5091, GAL3ST4, EMD, ENSG00000250496, CSF2RB, ENSG00000235280, POLM, SNORA13, C10orf95, SPINK5, ATP6AP2,
DCLRE1C, ITFG2, AC007849.1, ENSG00000253535, MYL11, LINC01805, YRDC, RABL6, LINC02909, PPARGC1B, SVOP, ENSG00000230157, DNHD1, RB1-DT, ZBTB22, ABCB8, DLGAP5, PAOX, HYPK, RNU6-826P, UXT-AS1, EMP2, BCL9, MAP7D1, SAP30,
CYP4A11, SYT8, RPL36AP48, PSEN1, AL645608.1, GCFC2, B4GALNT1, ENSG00000249776, RNASE2, CRAMP1, SUCLA2, ENSG00000226987, TMEM59L, ENSG00000253445, GHET1, RGS9, RER1, HIRIP3, MIR3124, CAAP1, LSM4, PEX14, CDC42SE2, ENSG00000267452, GALNT10,
ENSG00000181741, LINC02244, MYO5C, CDK11B, APELA, NME2, METTL14-DT, HMGB3P22, PSTPIP2, VPS51, AC090844.2, ENSG00000260565, CACHD1, MAFB, ACOT7, ATP2B1-AS1, ATXN7L3, FEN1, PRH1, RNU7-84P, THAP12, TRIM14, DYNLT3, XKR8, ZNF436,
AARS2, COPS4, DISC1, ENSG00000279650, TMEM237, ENSG00000260005, UHMK1, MTX2, SNAI2, BRD4, SLC16A2, ENSG00000260735, AC245014.1, AL157392.4, AC008440.3, RIOK2, LOC105376034, REEP6, RPUSD2, UQCC1, KLRK1, ENPP4, ENSG00000214826, CPVL, RNF149,
ENSG00000279086, PKNOX2, MIR17HG, TYW1, AC084082.1, MFSD12, BBS5, DNPEP, DLD, CRB3, RNA5SP432, TMEM125, ISCA1, LOC124900175, KIFAP3, ATP11C, TIAM2, AC002470.1, BCL2L15, ENSG00000265257, LOH12CR2, RIMKLA, ENSG00000279901, ENSG00000279504, AL592295.4,
ENSG00000258655, EXOC7, ENSG00000238190, ITPR1-DT, ENSG00000228327, PRXL2C, MIR4531, MIR574, JPH3, WEE1, RPL29, FLYWCH2, PXYLP1, H2BC6, MSRA, ABHD17A, SAYSD1, C11orf21, ENSG00000236751, AGPAT3, EMP1, VASP, AC093503.1, PICK1, SENP5,
FBXO3, KIR3DL3, OR9A2, ANKRD17, ENSG00000261886, ARHGEF2-AS2, ACTN4, ZNF140, SLC2A1, AC027031.1, TRABD-AS1, SPIRE2, ENSG00000231398, ZNF525, ACTB, HCG11, TULP3, HOXA3, ZNF736, ENSG00000253086, ZNF225, STX5, POLG, AC087393.2, ENSG00000237716,
POMP, PROX1, DNAJA4-DT, HOXA7, RNF39, ENSG00000248235, VLDLR-AS1, TRAV8-6, WDR18, CHRNB4, SUSD3, RITA1, SORCS2, C7orf57, PRRG4, MIER3, GAS5, TAF6L, PSMA3, RGS3, LOC124901582, SETD5, VAPA, U2AF1L4, LINC02908,
PHYH, PIANP, ZNF530, IDI2-AS1, RN7SKP175, ENSG00000253390, ZFAS1, VIPAS39, CHRM1-AS1, EFCAB13, ZNF653, SFSWAP, GFOD1, ZNHIT2, NEUROG2-AS1, ZNF785, ESR2, ANG, IL4I1, ENSG00000237606, PRKAG1, OSBPL5, AC127496.3, NYAP1, AC106028.5,
B3GALT6, ENSG00000261831, MRPS30, AL392046.1, DPP8, TRIO, PRDX1, TMEM38A, CEP76, FLJ13224, TANGO6, CLU, AC114271.1, LINC03050, NR2E3, JMJD1C, SMPDL3B, ENSG00000271727, NEUROD1, ENSG00000268243, VEGFB, HARS1, CATSPERB, AC009133.4, AC006148.1,
WHRN, TUFM, MTCO1P58, AC009041.4, UBR4, PCNX4-DT, AC009720.1, CAPN15, ENSG00000254314, BLTP1, KCNQ4, MRPS34, SCMH1-DT, INO80C, ENSG00000197099, RFX2-AS1, G6PD, BHLHE41, ZNF20, ZNF8-ERVK3-1, LRCH1, CEP112, VKORC1, EIF3L, NDUFB3,
CIDEB, ATP11B, AL583722.1, CST6, CCN5, AC022966.1, AMOTL2, PRKAB1-AS1, HSPB1, MYMX, AP001453.2, DRC1, ARL6IP4, CDC25C, UBAC1, LSM6, PFDN4, SP140L, THAP7, ENSG00000249898, C9orf78, LINC00939, CFAP69, CLK4, SLC37A3,
HTT, SLC23A2, XRCC4, INTS12, AADACP1, CUL4A, PTER, CHCHD10, HIKESHIP3, MAGOHB, FXYD3, SPMIP4, TADA3, FRG1JP, DDX11L5, CALM1, ENSG00000262660, H2AC15, MRPL50, LMO7, SCP2, PPIG, AC009163.6, LOC124904802, UCK2,
ELOA, TRIM13, SLC4A8-AS1, CHEK2, HPSE, TBX4, RMP64, NLRP14, AC034223.1, LINC02844, U7, RNU6-592P, ENSG00000124593, SNORD101, AC015871.4, MIR378A, GOLM2, SLCO6A1, ENSG00000226067, RASAL1, MARCO, CACNG5, SHKBP1, TRIM26, ZNF207,
SYT9-AS1, VTI1A, CWC27, ASPDH, SGTB, HOXB9, CSHL1, RNU6-178P, HDGFL2, ENSG00000269939, CDV3, TMEM203, DHRS2, PLPBP, XKR9, TM9SF4, ENSG00000186047, DHDDS, SLC25A1, PPP1R13B, ZNF280A, LINC01778, ENSG00000256028, ARFRP1, OBI1,
AC106789.1, RIPK4, FMNL3, MASP1, DNAJC24, RNVU1-21, METTL25, AKAP10, OGFOD2, AL137071.1, AP000919.4, UTP25, ANXA11, SDHAP3, NBPF11, HCRTR2, ERI1, CDR2-DT, ENSG00000228089, SUV39H1, ZSCAN16, ACP3, NAB1, AC015813.1, ENSG00000275688,
GTF3C2-AS2, AC140658.2, SNAI1, RUFY1, PRKDC, AC092954.1, TBC1D20, LRFN2, FOXC1, MYCN, RN7SL535P, DENND1B, NIBAN2, MIR153-1, PGBD4, AL590644.1, LINC01483, MIR191, CASP7, FAAH2, AL512274.1, PREP, RCAN2, ENSG00000256164, ABTB1,
MIR6892, AL162258.2, TSTD1, CCNE1, PALS2, NCBP2, CDC25B, ENSG00000227398, TSC22D3, PDE7A, TMEM115, NDUFV2, HSPA8, AC105020.6, LOC124904634, RBM39, MIR4259, GPR199P, ZNF721, HOMER1, AC104123.1, MVK, ENSG00000271483, BET1L, SEC23A-AS1,
LINC00863, GPN1, IQCK, ATP6V1D, AC100782.1, SLC9A2, EXOSC3, COBL, MRPL43, MIR3976HG, ARHGEF17-AS1, MACROD1, STMP1, KIF1A, ZNF860, RCAN3, FASTKD2, CNKSR2, DDX10, RNU6-425P, CEP290, LIN52, LLGL2, RGL1, RNF144A,
PART1, LOC105377261, RPL7P25, ALDH1A2, TFRC, TCF20, TRIM11, IL6, AL354861.3, BTNL9, ASAP1, LYPLA2, MT-ND5, DYRK4, KCNA2, CLIC3, AL391095.3, CKAP2, ITIH1, KAT2A, ZNF559, ENSG00000268858, NCBP3, LINC02620, RBM33,
ENSG00000249410, ZNHIT6, RAB3B, ENSG00000263884, SF1, CEACAM8, IQSEC2, FMNL1-AS1, TJP2, C17orf113, ABCA17P, AZU1P1, RNASEH1, KL, SIPA1L1, KCNH3, TLE5, UQCR11, EPB41L4B, NAXD-AS1, ZNF280D, SLC24A4, ERMN, ZCCHC4, SGTA,
SAP130, ELK4, LDLRAD4, GACAT2, FAM50A, ENSG00000261147, ENSG00000270330, ENSG00000251526, ENSG00000277527, ZBTB7C, CNGA4, ZNF114, SGK2, LONP1, ZNF566-AS1, AL671710.1, ENSG00000176700, LINC00612, ZC3H15, ZNF664, LRRC45, ENSG00000226149, SMG1P3, RNU6-601P, DNAL1,
ENSG00000258469, LOC124903233, HMGN3-AS1, ARHGEF2, ENSG00000279886, LOC101927993, AEN, MAP7D3, ACD, AC079031.1, LOC104613533, PTDSS1, SMG6, ADISSP, ENSG00000188086, HSPA12A, COXFA4, DEPTOR, LOC105371597, ENSG00000236182, LYPLAL1-DT, KIAA0513, SNCB, GABPB1, CHCHD4,
TIMM29, RPL8P5, DCBLD2, NUP153, SART3, PLEKHH3, ZNF14, ARFGEF3, UPF3B, AC074286.1, ZNF304, ZNF649-AS1, ENSG00000239944, LOC124904553, LRRK2, ENSG00000250343, NTS, DCAF8, MIR4733HG, SLC35A3, CTNNBL1, AL353708.3, DLX5, LOC124904332, PROX2,
GPR137, TRAPPC6A, PLRG1, JADE1, LINC02202, MED28-DT, AC012313.9, TMUB1, DANT2, ZNF687, ENSG00000271576, H3P32, HPN, AC092944.1, ENSG00000223984, IER5L, CRMP1, PEX13, MDGA1, MAD2L1, SACK1F, ARHGAP4, SEPTIN9-DT, LINC00570, AQP5,
AIMP2, AC124067.4, SVBP, SNORD12C, SLX4IP, ENSG00000259425, FDPSP6, MBNL3, MARCHF1, CKS1B, CTNND2, LINC01877, F2RL1, MNAT1, ENSG00000280040, SMTN, SECISBP2L, KPNB1-DT, EME1, HSD17B10, COPZ1, CASC9, PAPLN, FAM3A, DDX1,
LOC124908064, UBASH3B, FAM169A, NPNT, ARMCX3, DNAJC2, LOC124900324, SNORA74C-1, KLHL36, ZNF337-AS1, MFSD6L, AC125613.1, PRELID3BP5, PAK1, TVP23C, EFCAB3, LZTS2, CDC42BPB, NRDC, IMPA1, GNL2, LINC01585, KIF3A, A2ML1, DUOXA1,
MIR6089, TIMP2, CFAP157, AP005131.2, AL928921.1, TSPAN8, GATM, FMO1, SNX9, ENSG00000223473, MYH15, RN7SL736P, LRRC57, UBN1, PRSS22, ENSG00000231988, ENSG00000283201, GCNT2, AC005229.4, JAZF1, ZNF419, FKBP4, TSNAX-DT, RNF20, MEN1,
RNU6-939P, AC107980.1, SERINC1, MIR194-2HG, TMC5-AS1, ENSG00000272662, EPPK1, ZNF57, AL133215.1, USP53, GTF2I, LUC7L3, RPS3, CITED2, MEP1A, EEF1AKMT3, CLN5, AL358933.1, EIF5, ZNF524, HLA-C, AL359921.2, ENSG00000260742, SYDE2, ENSG00000256632,
SGPL1, CLCN5, RPS25, CRYZ, CPLX1, CPEB2-DT, CLGN, CD101-AS1, ENSG00000280360, AC003101.2, AGO1, AC139887.1, NKX2-1, ZNF892, ENSG00000220831, PTPN21, CCDC88C-DT, EEIG1, AC092811.1, NETO2, RSU1, RPS6KA2-IT1, AC022146.2, F7, ENSG00000216906,
AC016556.1, TATDN3, AC012306.2, DACH1, NAAA, SEZ6, MAP1LC3B, PHB2, PHLDB2, MIR4285, MACF1, IPO9-AS1, DOHH, CAST, TMEM222, ENSG00000263125, ZBTB6, SNORD45C, MATN2, BHLHE40, MRPS9, DCTN6-DT, RAB10, ENDOD1, TSSC4,
DRC7, GET4, DPH6, POLG-DT, ENSG00000188223, ENSG00000243864, ZNF585A, BRK1, ITGB1-DT, LOC124900322, STARD10, ARHGAP40, MRPL57, KIFC2, DMPK, ZNF226, ENSG00000231471, MED15, CTSV, EIF6, RNASE4, FAM20B, GNB4, USP9X, DNAJA4,
ERO1B, PLEKHH2, PHF19, LINC00853, SLC25A28, SETMAR, RN7SKP260, RAB17, ANO3, FRMD3-AS1, MGAT5, TLR1, MRPL57P3, TDRD15, AL035045.1, MAP3K19, AC073957.1, TMLHE, SNX10-AS1, PDP1, KCTD21, RPL41, KHDC1-AS1, ENSG00000281446, ENSG00000267446,
UCHL5, KCP, SLC20A1, OLFML1, MIR210, MGME1, S1PR5, ENSG00000267764, DMWD, AL121790.2, MAFA, NUAK1, HIGD2B, LINC01619, ENSG00000213368, ENSG00000234565, PDRG1, MICU2, RNU7-14P, ENSG00000271284, TPSG1, SYNGR1, CCDC12, ENSG00000228393, ZNF641,
IVNS1ABP, N4BP2, ARL8A, SLC26A10P, TNPO2, FBXL6, ATAD1, ZNF296, MME, SCUBE1, ULK4, TSC2, GCLC, RN7SL684P, HIBADH, USE1, PCF11, CHST6, HMOX1, SH3RF1, DEF8, GMDS, CNIH2, FSIP2, ENSG00000273272,
CEBPA-DT, ITIH6, PUS7, SLC30A3, AC010325.2, PPP1R3E, SMAD3, IMMT, ZNF90, ENSG00000257129, NEFM, ANKRD11, TUBA8, PHTF1, SLC47A1, CLDND2, AC092611.2, ENSG00000229595, ENSG00000236168, IQCN, ENSG00000248727, SLC34A1, ENSG00000259910, RAPGEFL1, ENSG00000164393,
NT5C3B, PSMA5, PLK4, RPL22L1, USP51, TLCD3A, SSTR1, FGD1, ADGRD1, COMMD1, FEM1A, ERLN, RAPGEF3, MIR200C, ENSG00000258474, ENSG00000231703, MLLT6, TTC23, CPNE9, SMPD3, TNFAIP8, ALCAM, AC074194.1, LINC02363, AP1S1,
NDUFA13, CALR3, KDM3B, NRGN, TRIM47, ENSG00000262772, DDX18, SMAP1, RUVBL1, PDGFB, MDH1, SEPTIN3, PCOTH, ENSG00000258565, RBAK-RBAKDN, LINC01635, HCFC1R1, MKNK2, JMJD6, PRNP, AC061961.1, ERO1A, RHOF, CRYZL1, PATL2,
RAD51D, ELP5, RARS1, ENSG00000260549, UBE2N, SLC35D4, KIFC3, RGSL1, AC015912.3, ENSG00000259655, TLCD5, TRAV6, AL356488.2, C2CD2, STARD6, LMO4, THEM6, AC090589.2, MORF4L1, SEMA3B, LPCAT1, ZFP62, RAP1B, TMED5, NUDCD1,
ABTB3, AC123595.2, GNG2, SLC35F2, RPL35P3, ENSG00000260493, SCARF1, METAP2, ENSG00000271335, CRABP2, ZNF195, AZIN2, ENSG00000279939, ENSG00000272476, AL450267.1, SOCS3, ZFX-AS1, ZNF503-AS2, TMEM105, STON1, RASGRP1, CEBPA, PSMB7, OSBPL1A, MTRR,
MIR4729, SLC12A9-AS1, GAL3ST2, FBF1, NRBP2, RASEF, TBC1D9, APC, EPHA1, UBR2, ENSG00000281635, SCARNA5, NET1, SLC4A4, LOC101927822, PIK3CD, MTUS1, H3-3A, MT-RNR1, SPATS2, GABARAPL3, C7, OAS3, ITGA9, ENSG00000244346,
JPT2, CDC20B, KRT17, SUCLG1, TSPAN15, PPP2R2C, CHILL1, AC020656.2, F12, SLCO1A2, B3GNT4, CTXN1, RNF32, CDC27, SPAG4, PSME2, NDUFB11, ARHGAP31, ADRA2B, NLRP6, LOC100131496, AC124276.1, NOXA1, STX18-AS1, ENSG00000260498,
LINC02323, CIAPIN1, RBBP9, PTGES2-DT, CFAP46, SNORD46, GRWD1, PRDM8, RXFP3, CYP2B6, PRR4, PADI2, LINC02245, RBMS1, DIS3L, KLHDC2, MAP1LC3A, YIPF3, NACC1, ENSG00000254233, AL449266.1, HPF1, AC078929.1, CFAP100, MTOR,
EFNA5, SURF1, UNC5CL, TARID, TRAPPC2, CST8, GRPEL2, Z98752.4, NRF1, OXTR, SPECC1, AC144450.1, ZSCAN18, CYB561A3, C19orf47, UGGT2, AC051619.8, EIF5B, ENSG00000227014, POLR1G, AK4, CCDC74BP1, PPP1R12A-AS1, NKAP, MTARC1,
RNU6-911P, ATG4C, PSRC1, AL691432.2, COX17, TGFBR1, CCDC191, UNC5A, IL34, ENSG00000280890, AFDN, SAXO5, AC005256.1, ENSG00000186301, AMIGO1, EDN1, CLRN1, LIPE, L3MBTL4, LYRM4, ENSG00000233672, GART, TMCO1, FAM229B, AC008543.3,
ASGR1, ZNF440, ALDH3A2, TBX20, DCP1B, PARG, ENSG00000236017, AP006621.1, ENSG00000225981, AC011445.2, SEMA3E, MAP3K20, PEX11G, STAG3L4, CHM, LHX1, SV2B, TLE4, LINC00964, ENSG00000251682, ENSG00000240667, LOC124904072, CPT2, LINC01806, ZBTB24,
NELFA, GPR155, SRCIN1, ZNF358, AC008735.2, BATF3, OLFML3, SLC28A2, UNC13B, CAPN5, ZNF598, PITPNM3, KLC4, MSANTD3, IBA57, RN7SKP193, VSIG1, ENSG00000244295, ENSG00000230739, LTV1, DPF3, AL451085.1, SPARC, SLC25A51, C1orf52,
MIR365BHG, HDAC7, DENND2C, APOBR, LYPD6, NOL6, KAT6B, FAUP4, SLC6A6, RBM20, AC112484.1, PIP4K2C, NOVA1-DT, NEUROD4, ENSG00000238058, MAN1B1-DT, SNORD65, LINC03036, CLDN6, NKX2-5, SLC35G2, HIF1A-AS3, ENSG00000264340, STXBP5, GIMAP2,
FZD3, APOL3, ENSG00000256982, GATA3, BORCS8, KNL1, PRDX4, ENSG00000272273, ENSG00000258179, POGLUT3, KANSL2, TEX30, PRR29, AC022113.1, IL1RAP, BCKDHA, ENSG00000249378, MSLNL, ANKRD42, AC087164.1, STAM, ENSG00000271853, RN7SL446P, ENSG00000236555, ENSG00000176912,
DSCR9, VARS1, AC055716.3, SLC39A10, XRCC2, GLYR1, HEXD, SLC9A8, AL162497.1, SNHG11, SEC24B, AL512288.1, CCDC74B, ACTA2, SEMA4G, NOL9, STX10, SDHD, VAT1, ZNF528-AS1, MEI1, AP2A1, POLA2, ENSG00000229758, MYH7B,
SPINK2, CSE1L, ETFRF1, SHFL, ENSG00000270299, HAP1, ZNF576, ENSG00000258674, MYB, C2orf15, PSMC5, METTL4, ENSG00000225978, SUDS3, MIR3678, ENSG00000259275, PPFIBP1, SLC25A37, GSAP, LOC105370921, MTCO1P18, HRAS, FRRS1, LMLN, SYNC,
PAXIP1, FBXO42, CALML6, KIF5B, CYB5R1, RN7SKP114, AC016722.3, ENSG00000230710, C14orf39, SLC35D2, LINC02288, AL022313.2, STT3A, ENSG00000163156, CD63, TCERG1, ENSG00000267280, ENSG00000283151, PLXNC1, MYBPC2, AHCYL1, GADL1, LY75, KCNC3, NSG1,
TTC3, ENSG00000271991, TERT, NARS2, UBALD1, FUT4, CASD1, LINC01435, TPSD1, GPM6A, ERCC4, SF3B6, IREB2, ATP13A3, ENSG00000227540, CEP20, OAF, TRBV13, ENSG00000249330, SVIP, PET117, ANKRD19P, DENND3-AS1, MTDH, SLC35B4,
AC009951.5, HOXB3, ENSG00000227482, AL354824.1, C3orf52, ENSG00000258829, PRAP1, AC104118.1, GLI3, NR4A3, ENSG00000260443, MIR1245B, RGMB-AS1, ASTN2, TP53INP1, FUCA1, WDR27, RING1, TTC31, ENSG00000224988, ELAVL2, PIK3CA, C1QL1, MRNIP-DT, ENSG00000255198,
AC254633.1, YWHAG, ZFP91, ENSG00000244036, DOCK1, ENSG00000262001, SLC38A1, SPEF2, EXOC8, LOC101927089, DIP2C, ENSG00000283352, GCK, SCARNA17, THBS3, EBP, AL513211.1, KCNJ9, POGK, LINC02739, HEXA-AS1, NIPA1, ZNF92, MYO7B, CHAMP1,
RBMS3, METTL27, MCC, HPRT1, TASP1, SEMA4C, PELI1, RFFL, SRD5A1, KCTD20, ENSG00000275320, FMC1, TMEM231, LRTM1, FBXO31, PFN4, EHD3, MCUB, KCTD12, DNMBP-AS1, LEPROT, PYGB, YY1, TTI1, PSMC2,
ENSG00000228175, PPP1R37, CENPE, FBXL9P, COL18A1-AS2, KLHL42, LPXN, LRR1, RBM11, SUCLA2-AS1, ASXL2, LHPP, GINS2, ENSG00000279022, RN7SL525P, TECRL, HNRNPA3, ENSG00000283332, ADA, LINC02175, ATP5MC2, DENND3, AKR1D1, ZNF44, NUDT22,
NSUN2, ARHGAP33, EPN1, NSMCE1-DT, MRPL17, SNX18, SAP25, SLC23A3, ENSG00000237980, SYP, POLR2J2, ENSG00000219532, ENKD1, SPSB3, ARL17A, ZMYND12, PCK1, CCNB2, F11R, FAM86GP, GNAT2, TMCO4, AC008655.2, ENSG00000263370, ACBD3,
ITPKA, KCNE3, ENSG00000280168, RAI14, ENSG00000279798, SLC16A6, ST7L, ENSG00000246877, PAK2, AC093496.1, TMEM132A, MIR1302-8, SLC67A2, KRABD5, ENSG00000281039, MRPL2, MLXIP, THPO, CDKN1A, TRAJ8, RGS22, ENSG00000250835, TUBGCP4, TUBGCP3, AC096536.2,
HYCC2, ENSG00000255093, COBLL1, AC002310.2, USP5, BLVRA, MCTS2, FMOD, GNPDA1, TMEM69, TXNDC16, PLEKHG2, FKBP8, BRWD3, ERC2, OVCA2, ENSG00000242136, STXBP3, GAL3ST3, DBX2, SIRT1, NTHL1, FBXO43, DYM, NEK11,
PRRT2, GPKOW, MIR3155A, DGKG, CFAP298, RBM8A, CNEP1R1, ENSG00000225063, ACOX3, ATXN7L2, CBX3P2, ENSG00000224897, PRORSD1P, FOXA3, UBE2D3, TMEM191B, Y_RNA, MAPKAP1, LINC01962, DACT2, KDM8, KCNIP4, IRF9, ENSG00000215464, LTBP1,
ENSG00000259580, PIK3R3, AL357314.1, ENSG00000274468, BMPR1B, ENSG00000280379, EFCAB14, ZNF583, STX7, SEC13, ENSG00000145075, CCDC154, FBXO15, SRRM2-AS1, AC106028.2, KRTCAP2, VRK1, USP49, ZFAND3-DT, EIF3A, ARHGEF19, ALDH5A1, AC009509.2, TRIM58, LINC02139,
NUDT16, SSR1, ZNF552, LIG3, RGN, FRS2, ENSG00000267676, ENSG00000254687, SELENOK, PPP6R3, AL136301.1, ENSG00000261427, RAB11A, NTSR1, TRIM2, FLYWCH1-AS1, RNA5SP155, TTC39C-AS1, ENO4, HECA, ARL16, PGM2L1, TMEM238L, HOXA4, AC110800.1,
ENSG00000268729, PDC-AS1, SEC16A, AC011511.3, RPSA, COMMD5, CDHR2, ENSG00000270024, ATP6V0A1, TRNAU1AP, ICE1, LOC105371824, CALU, SPRING1, PDE4C, FBXL18, ENSG00000251569, AL390195.1, JMJD8, AP001330.4, HECTD1, ENSG00000279362, NEUROG2, SLC75A1, UNC13A,
NSRP1, ENSG00000271022, INO80B-WBP1, AC084030.1, MRNIP, ENSG00000251405, LOC105370103, LINC01482, RAD9B, SNX21, NXF1, PTP4A2, MIR615, ENSG00000272693, RALGAPA2, TMTC1, RBM47, TFCP2, SPATA6, RPS29, RAB14, MYCL, RPS4X, FBXL16, AC092119.3,
RAMAC, SLCO5A1, RASAL3, LOC105274304, ZDHHC3, ZCCHC12, KIF16B, JTB-DT, RRAS2, VMP1, LACC1, ZNF691, ZNF500, PPP1R14C, JAK1, SPRY4, ZBTB5, VPS36, AL390066.1, VPS13C, WBP1, GATD1-DT, ENSG00000258311, LOC101927259, COQ3,
TAF15, ADAMTS1, ENSG00000257155, ENSG00000265799, DHFR2, RP9, SPAG8, RBM10, SATB2, DPYD-AS2, WDR73, MIR335, ENSG00000249085, GASK1B-AS1, SAMD11, ENSG00000235967, CPEB4, ENSG00000251508, KLK15, CYP4F2, DHRS7, SHOC1, TRIM74, GFUS, SNAP23,
KLHDC7A, CDC7, C1QL4, MTMR10, ENSG00000275437, RGS2, SGSM3, MTBP, SORBS2, ANAPC15, ENSG00000236255, ANGPTL1, FKBP10, LOC102606466, EXOC3L4, PPFIA2, SCAMP2, ENSG00000255966, CTNNA1-AS1, ENSG00000258290, HTR7, DRD1, CSKMT, KHDC1, ZNF689,
ADSS2, KRTAP19-7, TNRC6B, OST4, AP001107.3, TENT5B, ISG20L2, AC005355.1, FZR1, RPL21P2, DDX20, NKD2, BNIP3, CRPPA, DMAC2L, LOC105369515, B3GLCT, LOC105377329, WNT4, SERPINB5, AL034548.1, SNX2, ITPRID1, SMUG1, AC005005.3,
MIR7-3HG, FBXO4, DTWD2, RUBCN, DDX6, PLEKHM1, C11orf68, PLS3, LIF-AS1, ENSG00000257489, ENSG00000241022, SLC35D1, ENSG00000279660, ENSG00000216721, GSTO1, WEE2-AS1, TSR3, ACTR3C, HAUS5, COX7A2, CXorf58, KLF10, KHDRBS1, ENSG00000272525, CUTC,
PLK2, ENSG00000225263, ADAP2, ENSG00000266929, MCM10, RET, NCMAP, ENSG00000273734, ENSG00000196605, MSH5, NQO2-AS1, MELTF, SRPK2, ENSG00000226968, ENSG00000130703, SEL1L, LAS1L, ANK2, ZNF367, MRGBP, LPAR5, FRAT1, TG, EPHX4, AC027018.1,
PHGR1, AC005280.1, RAB37, RNF215, TMEM72-AS1, ENSG00000259702, SNAP25, CEP164, SSH1, ENSG00000232885, TSHZ1, CERS5, ZNF420, MIR4458HG, SCAMP1-AS1, MIR6790, SLC26A6, MIX23, ALLC, ARHGEF10L, ZMAT4, ABHD13, DOCK7-DT, LINC00857, AL645608.8,
FSD1, GTF2H3, KCNJ15, SLC48A1, AP000944.1, HYAL3, ATP2A2, HCK, HMG20A, ENSG00000282827, DOCK7, MYO1B-AS1, NLRP1, DEDD2, MTA1, TMEM219, OSBPL3, KRTAP2-2, CLDN3, IGLV4-69, HEXIM2, LOC124900434, NADK, IDH2, ZNF700

Factor: TFAP4 (transcription factor AP-4)
